Gene set: Ethylmalonic Encephalopathy
Species: Homo sapiens
Database: Harmonizome dataset DisGeNET Gene-Disease Associations
Link: https://www.disgenet.org/browser/0/1/0/C1865349
Set type: disease
Association: gene-disease associations curated from genetic association studies
Measurement: genetic association by data aggregation from genome-wide association and other genetic association studies

Genes (26):
OXR1, BNIP3, ALDH3A2, ZNF575, TNF, ETHE1, TRIM8, BDNF, ANXA5, SOD2, MUC1, HBS1L, BCL11A, TNK2, TRPV1, BECN1, ABCC2, MYB, CALB2, TYMP, DNM1, ABCB11, ETFA, POSTN, GRM5,
IL6
